PMC11495544-JPN-240026-at-2.pdf-105-CSRNP3_1_CSRNP3
Homo sapiens, Harmonizome dataset Rummagene Transcription Factor Associations 2026

Study: PMC11495544
Set type: transcription factor
Association: gene-transcription factor associations from automated text-mining of biomedical literature
Measurement: association by text-mining

Genes (18):
- ATP2B3 (ATPase plasma membrane Ca2+ transporting 3)
- BTRC (beta-transducin repeat containing E3 ubiquitin protein ligase)
- FHL1 (four and a half LIM domains 1)
- PPFIA4 (PPFI scaffold protein A4)
- SESN3 (sestrin 3)
- CTXN1 (cortexin 1)
- RAB11FIP4 (RAB11 family interacting protein 4)
- PISD (phosphatidylserine decarboxylase)
- MRAS (muscle RAS oncogene homolog)
- C14orf132 (chromosome 14 open reading frame 132)
- RASGEF1A (RasGEF domain family member 1A)
- ATP2B2 (ATPase plasma membrane Ca2+ transporting 2)
- SLK (STE20 like kinase)
- ARHGEF7 (Rho guanine nucleotide exchange factor 7)
- ANKRD42 (ankyrin repeat domain 42)
- LGI1 (leucine rich glioma inactivated 1)
- C5orf24 (chromosome 5 open reading frame 24)
- CLASP1 (cytoplasmic linker associated protein 1)
